positive regulation of MAPK cascade
Arabidopsis thaliana, Gene Ontology annotations

Any process that activates or increases the frequency, rate or extent of signal transduction mediated by the MAPK cascade.

Identifier: GO:0043410
Synonyms: positive regulation of MAP kinase cascade; positive regulation of MAP kinase kinase kinase cascade; positive regulation of MAPKKK cascade; positive regulation of mitogen activated protein kinase kinase kinase cascade; positive regulation of mitogen-activated protein kinase cascade; positive regulation of mitogen-activated protein kinase kinase kinase cascade
Parent terms: is a regulation of MAPK cascade; is a positive regulation of intracellular signal transduction
Regulates: positively regulates MAPK cascade
Aspect: biological process
Evidence codes: IMP mutant phenotype

Genes annotated directly (1):
- AT5G18610 (Protein kinase superfamily protein): involved in, IMP PMID:24750441
